Organism: Homo sapiens
Source: Harmonizome dataset DepMap CRISPR Gene Dependency
Set type: cell line
Association: gene-cell line associations by sensitivity of cell line to gene knockdown
Measurement: relative cell proliferation

Genes (766):
MAGEB2, TEKT3, DMP1, SLC47A2, DDX25, TRIM55, LNPEP, FHIP1B, CLDN5, KRTAP26-1, ALDH3A1, TNFRSF6B, PDGFRL, ART1, GNPDA1, SLC5A11, FGF10, SLC5A10, TTC38, IKZF5, ADAMTS5, GPX5, MAGEB17, ABCA1, CRYBB1,
TRO, TPRG1, NIPAL4, SLC14A2, GPR39, SLC35F6, ADCY10, ATF3, EBLN1, TRAM1, SPMIP8, SMCR8, KIAA1217, RNF43, SNRK, BRSK2, ARHGEF25, GK2, NRL, NR2F1, MAGI1, DNAAF2, EPGN, PHLDB2, SAC3D1,
PRSS12, MYO3A, GPR160, PRSS53, GPR65, HRH1, CD244, LLGL1, MS4A7, ACSM5, SLC47A1, TECRL, ADORA2B, SETD6, ANKRD35, CMTM8, ADGRE1, CCDC116, SERPINB3, CLCF1, TTC23L, SIX5, CNGB1, LDLRAD4, MIEF2,
YIF1A, AKAP6, IL20RA, ALKBH5, CNTLN, ZNF33A, ZBTB21, KMT5C, RNASE10, PRDM14, CORO1B, PPP1R15A, ANKRD34C, CROT, PRR15L, NUDT2, CHST14, KASH5, KRT77, BTNL8, CUTA, TTN, IFIT2, GNAI2, RNF2,
TDRD7, TCF24, CENPV, PSKH1, ZCCHC13, ADH7, LRRC34, RAB5B, SLC29A1, UBE2V2, MYL6B, RAB2A, ENOSF1, RRAGB, CMTM1, HS6ST3, AMH, FEZF2, MFAP4, LGALS9C, SLFN11, RPRD1A, MRGPRX4, ME3, SCFD2,
PRLHR, TINAGL1, SULF1, SBK2, MTTP, FZD7, ATOX1, NT5M, APLNR, ITGB1BP2, ZNF615, S100A1, BMP6, KCNJ15, GH2, PARM1, DRC1, DRD5, CCDC157, DNAAF9, CFAP210, SVOPL, GUF1, KIRREL1, RUFY3,
ARFGAP3, GRAP2, CLDN23, ZNF366, MYH6, FAP, SLCO5A1, OLFML1, TRAM1L1, SPECC1, BAZ2A, CDK18, E2F5, APOC3, XPO4, CLEC14A, CLYBL, CKB, TMPRSS7, PDE4A, KRT7, LYLDT1, MYO15A, FXYD2, CTSW,
ADRA2A, CEACAM4, SEPTIN9, SPA17, LRIT2, TMED9, NME8, DUSP1, EYA2, TRIP11, SST, ZNF440, HMGCS2, OR6V1, ACKR5, TSHZ1, XKR7, FAM110D, DUSP3, PTGER1, RASD1, RNASE1, UNC13C, LAMA4, FBN2,
CCR2, CD72, CEP83, IL11, SLCO1B1, PHKB, TIPE2, ZNF768, TESK2, CHID1, DRC3, ST6GAL1, OR56B4, TMOD4, CSRP3, GYG1, DGLUCY, PKHD1, GJA9, SORCS3, AMBN, MARK4, GLO1, ALG12, WNK3,
FKTN, HOGA1, PPP1R3E, APP, MICAL2, NECTIN2, ALDH3A2, GCC1, MARF1, ZNF749, RAI1, CCDC182, LRRC38, SFN, DHRS9, TNFRSF13B, FAM47E, COL18A1, SPATC1L, CYP39A1, GARIN1B, CRNN, CUBN, S100A12, B3GAT2,
RABL6, OR52J3, HMHB1, DEFB136, RPUSD2, ZNF354B, CDC42BPG, SAMD3, SELENOH, DNAJC27, PLEKHF2, ITPRID1, ZIM2, ASAH1, AHNAK2, PXDNL, ARHGAP30, ULK2, OR8J1, PAN3, GSTCD, TAS2R31, MYL3, KCNJ2, PCDHA9,
VWC2, PRICKLE1, ZNF439, CDH19, ZFHX2, PRSS27, TCF23, LHFPL7, ASCL3, KLHL24, ADRB2, AHI1, RUNX3, GPATCH2, FGF7, RGS5, REPIN1, WNT8B, RDH5, XDH, NPNT, DNAJC13, TWSG1, OR4M1, PLA1A,
PPP2R2C, CBLIF, ADGRG4, ZNF843, CFD, IL22, MAGEE1, LRRC17, CELF3, PSMB11, IQCC, CACNB4, OR6C3, BEX4, AGAP1, DKK1, REC8, ACTN2, CBLC, RP1, GCNT2, CCDC85B, LDLRAD1, SPMAP2, CD248,
FAR1, CBX2, TMEM37, GOLM1, CFTR, RDH13, FAS, MMP2, CA8, CDH20, SPACA1, IL6R, POLH, PFN4, DTD1, ERMN, PDZD11, FCER2, TRIM32, WDR72, ADAMTS2, OR4L1, AGPAT2, LYPD6, PROKR2,
INSL3, TRIM63, UNC5D, NHLRC3, NPEPL1, LBP, KIAA1191, CDC34, ZIC3, RS1, CACNG7, SCRN3, INO80E, NHS, RLBP1, ASPH, IFNL1, TC2N, WDR53, CD300LD, GABRB2, LYPLA1, SNX32, FASTKD1, LRRTM2,
CLCN1, POR, KIFC3, DNAAF4, ERV3-1, SIX4, RNASE13, TRPT1, IFNGR2, RNASE11, SMPDL3A, SEL1L3, CPTP, BIN2, OPRK1, PPIP5K1, OXNAD1, ASCC1, MYO7B, HOXA3, TPM4, CLCC1, PMP22, TREM1, TMEM214,
TOM1L1, TAAR6, CHST9, SLC5A1, OR8J3, MEST, FAM124B, CNOT6L, ASB12, RFX6, TMEM117, BMERB1, CEBPD, PPDPFL, CCDC85A, UAP1L1, LRRC70, SERGEF, FBXW10B, SLC12A8, FCGR3B, STAT5A, XIRP1, CFAP69, TRABD2B,
RCOR3, SSR1, APOBR, UGGT1, GIPR, SMIM18, CBX6, SIAH1, CBY1, MRGPRX1, HELZ, PTAFR, BHMT2, SLC26A9, CXorf65, KHDRBS2, DNM1, NTNG2, CDA, MOCOS, FHIP1A, TNS1, RIOX2, ALG5, FAM187B,
RALY, TAF1L, ASPA, USP47, PAH, BOC, DHX34, SPEM1, OR2A25, MATN1, RXRA, ERC2, ZNF791, KCTD21, TTC22, GLTP, CHD1, TSBP1, PCSK2, MARK1, PZP, RTL8C, PEMT, CCDC170, DEDD,
MKNK1, TMIGD2, FAM20A, OR5D16, DRG2, AMPD1, MGAT4D, CDH24, ABI2, SPMAP1, LGMN, TSSK2, THSD4, SLC25A48, HCN3, U2AF1L4, WNT10B, ESRRB, BATF2, TDRD6, OVGP1, MGLL, P3H2, LIPM, ENSA,
CHRNA5, CASK, RGMA, RANBP17, MIP, OR5B21, ALDH1L1, ITGB2, DCST2, RAB12, KRT28, ZNF721, OS9, HDC, PLAAT4, SRGAP3, ZNF785, PPIP5K2, DUSP15, LSMEM2, ARF5, TMEM67, TSGA13, CDC50A, PPTC7,
CD209, C19orf38, CD70, OR9G1, CCM2L, PCP2, RAC3, KIAA0319, MTMR4, C1QB, PPP1R3B, CARNS1, APOC1, PACRGL, IER3IP1, DUSP18, NLRP1, S100P, CGREF1, SAPCD1, OR1Q1, FAM120C, SLC12A5, LRRIQ1, FASTKD3,
GMPR2, CNPY3, HMGN1, SCML1, ADAMTS15, HNRNPDL, AP3B1, C14orf93, PCMTD1, BAX, ZNF391, OR2J3, ART3, ALG3, ZFAND4, PPT1, CBX1, ARSG, DYRK3, TMCO6, ZNF878, VPS36, C3orf62, AWAT2, MEGF6,
MT4, DYRK2, SPEG, MORC4, SIPA1, EMC9, SMG8, RNF115, SHH, MRTFB, SPATA31G1, NFATC4, MORF4L2, DEFB126, VWCE, FNBP1L, FLT3, RPGRIP1, CES1, SPHK1, ZFP91, FUCA1, RBM20, ZNF512B, ZNF451,
PSMA8, NPHS1, APOL3, DMRT2, SLC5A2, TRHR, TMIGD3, ADAM22, RHOB, SPAG9, CR2, LONP2, BDH2, STAT5B, CRH, PTPRR, SLC25A12, SLAIN1, OPRL1, PCDH9, CTSF, NXPH2, ARL6IP6, CNTN1, RTL5,
TJP3, VWA3A, BCL7B, FLI1, STAU2, IL15RA, SYTL4, B9D2, RMND5A, KCNA3, TMEM236, PSMD5, SOCS7, OR1E1, TEX14, ZNF687, INHBB, HMG20B, PHLDB3, DIPK2A, GRID2, ARMC1, NAA40, C4orf36, GOLM2,
RARG, FAM81B, ANXA1, DNAH3, DYNC1LI2, OR51E2, NGFR, CACFD1, MPP2, PIGV, FKRP, TOB2, FOXR2, NIT1, AOC3, UTP14C, OR2F2, ANXA8L1, CD1B, NRXN2, ST8SIA5, FAM110B, PIGL, NRAP, SP4,
NPAS3, DSTYK, ADD2, MOSPD2, TBC1D13, OR12D3, WWC1, APPL2, PARP16, APOBEC2, TRIM26, IGFBP6, PRKCD, IFT20, SLC22A11, SUGCT, ST8SIA2, CNR2, SNORC, ZFYVE19, EPHA7, PADI4, CARD18, ZMAT4, ZNF675,
CYB5R1, RIMS1, GANC, WWOX, NPS, SLIT3, ZNF799, GASK1A, ACSM4, TSPAN5, FSHB, JSRP1, IL21R, GADD45G, PROK1, CAPN3, CDC42BPB, MADCAM1, LRRC45, HJV, APPL1, TRIM16, PPP1R35, PRODH2, ASIC4,
ZNF45, PLEKHA7, TRPA1, C11orf24, FGF6, NIPSNAP3B, YAP1, FEZF1, GIMAP5, NTSR2, CHEK2, P2RX3, CTLA4, OR5K1, ITPR1, GNRHR, FCGRT, SIGLEC7, PLAAT5, AIRE, CCDC144A, CFAP221, MTSS1, CLC, RAD54B,
TNRC6C, RASD2, MYPOP, PRTFDC1, GRHL1, UPRT, UBQLN2, PLEKHB1, HSD17B3, TMEM164, KRT5, CPT1A, CD9, ETS1, KRTAP25-1, IL1A

Gene set: NCIH2052
Pleural Mesothelioma, Sarcomatoid Type cell line (Cancer Dependency Map)
Link: https://depmap.org/portal/cell_line/ACH-000153
